Organism: Rattus norvegicus
Source: Gene Ontology annotations
Aspect: cellular component
Evidence codes: IDA direct assay; IEA electronic annotation; ISO sequence orthology

Genes annotated directly (3):
- Bccip (BRCA2 and CDKN1A interacting protein): part of, IEA; ISO
- Cdk12: part of, IDA PMID:16537916
- Cdk13: part of, ISO

Further genes annotated to more specific terms (23):
Brd4, Ccnc, Ccnh, Ccnt1, Ccnt2, Cdk19, Cdk7, Cdk8, Cdk9, Ercc2, Ercc3, Gtf2f2, Gtf2h1, Gtf2h2, Gtf2h3, Gtf2h4, Gtf2h5, LOC120103497, Med12, Med13, Mnat1, Rb1, Snw1

GO term: nuclear cyclin-dependent protein kinase holoenzyme complex
Cyclin-dependent protein kinase (CDK) complex found in the nucleus.
Identifier: GO:0019908
Parent terms: is a cyclin-dependent protein kinase holoenzyme complex; is a nuclear protein-containing complex
Child terms with annotated genes: transcription factor TFIIH holo complex (12); cyclin/CDK positive transcription elongation factor complex (8); CKM complex (5)
